136 min post first-cleavage Ce
Caenorhabditis elegans, WormBase development annotations

The time period encompassing the 136th minute post first cleavage at 20 Centigrade with respect to Sulston's lineage tree.

Identifier: WBls:0000247
Parent terms: is a occurrent; is a C. elegans life stage occurring during gastrulation; part of gastrulating embryo Ce

Genes expressed at this stage: WBPaper00040986 (58):
alr-1, aptf-4, attf-2, B0310.2, cdc-5L, ceh-32, ceh-36, ceh-43, cnd-1, cwn-1, die-1, dve-1, egl-27, elt-7, end-3, eor-1, F16B12.6, F38C2.7, fkh-4, glp-1, his-72, hlh-1, hlh-26, hmg-1.2, hmg-11,
hnd-1, hsp-3, isw-1, lin-13, lir-2, lsy-27, med-2, mep-1, mir-57, mml-1, nhr-2, nhr-25, nhr-57, pal-1, pes-1, pha-4, ref-1, sdc-2, sdz-28, sdz-38, sea-1, skr-8, sma-9, swsn-7, tbx-11,
tbx-35, tbx-37, tbx-38, tbx-8, tlp-1, tps-2, unc-130, ZK185.1
